Organism: Homo sapiens
Source: ChEA3 tissue library, pancreas
Content: genes co-expressed with the factor in samples of this tissue

Co-expressed genes (300):
MYL9, ZCCHC24, IRAG1, LIMS2, MYLK, TGFB1I1, ACTA2, MSRB3, HMCN1, CPED1, KANK2, HMCN2, PLXNA4, ADAM33, FILIP1, EMILIN1, SMTN, ELN, MRGPRF, CNN1, ADGRA2, THY1, RNF112, DAAM2, SSC5D,
FBLN2, RBMS3, LMOD1, AOC3, STON1, PRELP, JPH2, HSPB6, HSPB7, GPR17, CALD1, CPXM2, ITGA11, TAGLN, SORBS1, ASB2, RGMA, MAB21L2, GALNT15, CAVIN1, SH3RF3, ZFHX4, RFTN1, KCNMB1, PRDM6,
ADAMTS8, TACR2, PPP1R12B, ZNF423, CSPG4, SEPTIN4, CSRP1, CASQ2, HHIPL1, ACTG2, ITPKB, HAND2, ITGA7, MMP2, ANTXR1, CNTNAP1, PRIMA1, ATP1A2, SYNPO2, ASPN, OLFML2B, MYH11, MYOCD, SLC2A4, MXRA8,
DES, TNS1, PCOLCE, PODNL1, SPARCL1, HSPA12B, SYNM, CALHM5, ZBTB47, ZBTB16, ATP10A, SGCA, ENTPD1, FBXL22, PGM5, GAS7, TNXB, PLA2G5, SHROOM4, BOC, PLEKHO2, GIPC3, PODN, TPM2, ISLR,
CHRM2, CHRD, AEBP1, CSDC2, PYGM, SPEG, PPM1F, NOX4, FLNA, MDGA1, COL6A2, FBXO32, CORO6, ACTN1, COL8A1, PLIN4, RAB3IL1, NRXN2, CDH23, DGKI, FMNL3, HRH2, POPDC2, FLT4, SMYD1,
SCARF2, HLX, FIBIN, NOS3, PPP1R12A, ARMC9, GGT5, COL8A2, CHRDL2, ALDH1B1, PCSK7, CMAHP, ROBO4, FLNC, LPP, ZYX, PLN, LDB3, COPZ2, RP11-368J22.2, NKX3-2, COL16A1, MAP3K3, NFATC1, ARHGEF15,
PDLIM3, FES, ADAMTS6, NOD1, OLFML1, C1R, STARD9, FNDC1, MYO9B, STARD8, CTSK, SYDE1, SPECC1, NFIX, GREM1, GALNT17, MOV10L1, ILK, COL5A1, CCDC69, NHSL2, SYNE3, HIC1, PIP5K1C, GNB4,
PDZRN4, SNTB2, TNFSF12, EPYC, DIPK2B, MASP1, OSBPL5, DDR2, RUNX2, LRRC32, ARHGEF25, FOXF1, SPARC, COL12A1, MAPK7, SORCS2, KANK3, RHOJ, TBC1D1, NPTX1, OR5AK1P, SMOC2, SPOCD1, FXYD1, CERCAM,
DMPK, ITGA9, RP11-705C15.2, SCUBE2, TSPAN18, TRANK1, CD34, NOTCH4, ITGA5, FGF1, LOXL1, PLEKHA4, SULF1, TSPAN11, RIN3, AFF3, FBXO40, RP11-114M1.3, EFEMP2, KCNQ4, PHYHIP, PLPP4, PIK3R6, ARHGEF17, DACT3,
IL21R, REREP2Y, SFRP4, PHLDB1, GJA5, OR51B2, FBLN5, CDH13, RP11-423E7.1, SPANXN1, PPARGC1B, MTCO3P9, TRIM38, SCARF1, TMEM255B, CSF3R, RSPO1, COL1A2, GLI1, KIAA1755, TDRD10, AC073410.1, CNTLN, TLN1, OR5G1P,
TNS2, HIP1, CHRNA3, SSPN, TMTC1, PNCK, RBPMS2, AC093787.1, DCHS1, FNBP1, TESPA1, C1QTNF6, EHD2, SYNPO, POU5F1P5, DLC1, RP11-795F19.5, EXOC3L2, PRAMEF19, RPL7AP61, COL3A1, NTN1, FCRL3, FRG2DP, RP11-167N24.3,
RP11-216N14.7, MAP3K6, ATP2B3, GANC, ARID5A, EEF1A1P3, PPP1R18, VWF, RPL7AP65, TUBB3P2, SUB1P2, ALPK1, ABLIM3, ARHGAP31, CILP2, SPANXN5, CLEC2D, WFDC1, RP11-391J13.1, IFI16, NLRP13, CTBP2P2, IGF1, AC255361.1, KCNAB2

Transcription factor: BNC2 (basonuclin zinc finger protein 2)
